# negative regulation of granulocyte colony-stimulating factor production

Organism: Homo sapiens
Source: Gene Ontology annotations
Aspect: biological process
Evidence codes: IDA direct assay

Any process that stops, prevents, or reduces the frequency, rate, or extent of production of granulocyte colony stimulating factor.

Genes annotated directly (1):
- HAVCR2 (hepatitis A virus cellular receptor 2): involved in, IDA PMID:26492563

Identifier: GO:0071656
Synonyms: negative regulation of colony stimulating factor 3 (granulocyte) production; negative regulation of CSF3 production; negative regulation of filgrastim production; negative regulation of G-CSF production; negative regulation of granulocyte colony stimulating factor production; negative regulation of lenograstim production
Parent terms: is a regulation of granulocyte colony-stimulating factor production; is a negative regulation of macrophage colony-stimulating factor production
Regulates: negatively regulates granulocyte colony-stimulating factor production
